microRNA set: Myelodysplastic/myeloproliferative neoplasm
Species: Homo sapiens
Database: miEAA, MNDR precursor

microRNAs (41):
- hsa-let-7f-1
- hsa-let-7e
- hsa-let-7i
- hsa-mir-181d
- hsa-mir-124-3
- hsa-mir-16-1
- hsa-mir-222
- hsa-mir-15a
- hsa-mir-21
- hsa-let-7a-1
- hsa-mir-145
- hsa-mir-181a-1
- hsa-mir-378a
- hsa-mir-34a
- hsa-mir-125a
- hsa-mir-125b-1
- hsa-mir-181a-2
- hsa-mir-210
- hsa-mir-146a
- hsa-mir-636
- hsa-let-7g
- hsa-mir-20a
- hsa-mir-124-1
- hsa-let-7f-2
- hsa-mir-17
- hsa-let-7a-2
- hsa-mir-155
- hsa-mir-124-2
- hsa-let-7d
- hsa-mir-181c
- hsa-mir-1-1
- hsa-mir-181b-2
- hsa-let-7b
- hsa-mir-16-2
- hsa-mir-221
- hsa-mir-143
- hsa-mir-1-2
- hsa-let-7a-3
- hsa-mir-671
- hsa-mir-632
- hsa-let-7c
